JMJD6 (jumonji domain containing 6, arginine demethylase and lysine hydroxylase) (part 1 of 5)
Homo sapiens, GTRD 20.06

Method: at least one ChIP-seq meta-cluster of the factor in the promoter, -1000 to +100 bp from the transcription start site

Bound genes (14876):
A2M-AS1, AAAS, AACS, AADAT, AAGAB, AAK1, AAMDC, AAMP, AANAT, AAR2, AARS1, AARS2, AASDH, AASDHPPT, AATBC, AATF, ABAT, ABCA1, ABCA11P, ABCA15P, ABCA17P, ABCA2, ABCA3, ABCA4, ABCA5,
ABCA7, ABCB10, ABCB6, ABCB8, ABCB9, ABCC10, ABCC11, ABCC12, ABCC13, ABCC3, ABCC4, ABCC5, ABCC8, ABCD1, ABCD2, ABCD3, ABCD4, ABCE1, ABCF1, ABCF2, ABCF3, ABCG1, ABCG2, ABCG4, ABHD10,
ABHD11, ABHD12, ABHD13, ABHD14A, ABHD14A-ACY1, ABHD14B, ABHD15, ABHD16A, ABHD17B, ABHD17C, ABHD18, ABHD3, ABHD4, ABHD5, ABHD6, ABI2, ABITRAM, ABL1, ABL2, ABLIM1, ABLIM2, ABLIM3, ABR, ABRAXAS1, ABRAXAS2,
ABT1, ABTB1, ABTB2, ABTB3, AC000035.1, AC001226.1, AC002310.2, AC002310.4, AC002456.1, AC002470.1, AC003102.1, AC003681.1, AC003991.1, AC004054.1, AC004069.1, AC004156.1, AC004257.1, AC004771.3, AC004771.4, AC004803.1, AC004825.2, AC004839.2, AC004854.2, AC004895.1, AC004908.2,
AC004917.1, AC005013.1, AC005224.1, AC005225.2, AC005229.4, AC005280.1, AC005288.1, AC005324.5, AC005329.3, AC005332.1, AC005332.4, AC005342.1, AC005486.1, AC005519.1, AC005523.1, AC005609.4, AC005609.5, AC005614.1, AC005618.1, AC005696.1, AC005746.2, AC005779.2, AC005785.1, AC005786.2, AC005901.1,
AC005972.1, AC005972.3, AC006026.3, AC006449.6, AC006483.2, AC006504.7, AC006960.3, AC006974.1, AC007029.1, AC007223.1, AC007250.1, AC007375.3, AC007405.2, AC007493.2, AC007563.2, AC007601.2, AC007637.1, AC007656.2, AC007663.3, AC007686.3, AC007834.1, AC007881.3, AC007922.1, AC008060.2, AC008115.1,
AC008115.3, AC008406.3, AC008438.2, AC008443.3, AC008443.4, AC008572.1, AC008608.2, AC008622.2, AC008667.3, AC008667.4, AC008686.1, AC008734.2, AC008735.2, AC008738.1, AC008750.5, AC008764.6, AC008875.1, AC008897.2, AC009061.1, AC009093.2, AC009097.4, AC009118.2, AC009126.1, AC009133.2, AC009133.4,
AC009163.7, AC009166.1, AC009271.1, AC009309.1, AC009403.2, AC009486.1, AC009509.2, AC009570.1, AC009720.1, AC009812.1, AC009961.1, AC010198.1, AC010205.1, AC010223.1, AC010271.2, AC010319.3, AC010319.5, AC010320.3, AC010327.5, AC010336.1, AC010504.1, AC010654.1, AC010729.2, AC010735.2, AC010761.2,
AC010761.5, AC010761.6, AC010913.1, AC010973.2, AC010997.3, AC010997.5, AC011374.1, AC011445.2, AC011466.1, AC011468.5, AC011471.2, AC011498.1, AC011500.3, AC012073.1, AC012306.2, AC012313.7, AC012313.9, AC012368.1, AC012508.2, AC012615.1, AC012676.3, AC013394.1, AC013565.3, AC013762.1, AC015726.2,
AC015795.1, AC015802.4, AC015813.1, AC015813.4, AC015849.2, AC015871.4, AC015912.3, AC015967.1, AC016027.1, AC016257.1, AC016383.1, AC016405.2, AC016526.4, AC016722.3, AC016773.1, AC016831.1, AC016876.3, AC017100.1, AC017104.1, AC017104.3, AC018553.2, AC018653.1, AC018730.1, AC018761.2, AC019131.1,
AC019257.2, AC020558.1, AC020659.2, AC020765.2, AC020910.5, AC020922.4, AC020978.4, AC020978.5, AC021016.3, AC021188.1, AC021242.3, AC021739.2, AC022001.3, AC022098.2, AC022098.4, AC022182.1, AC022201.2, AC022364.1, AC022509.3, AC022509.4, AC022613.2, AC022706.1, AC022784.3, AC022916.1, AC023389.1,
AC023509.3, AC023790.2, AC024267.6, AC024575.1, AC024909.1, AC025048.1, AC025262.1, AC025283.2, AC025287.2, AC025437.4, AC025442.1, AC025521.1, AC025754.1, AC026202.2, AC026202.3, AC026401.2, AC026471.1, AC026495.1, AC026691.1, AC026770.1, AC026803.2, AC027031.2, AC027307.1, AC027644.3, AC027682.6,
AC034102.3, AC034102.6, AC034206.1, AC040904.1, AC040914.1, AC044849.1, AC048341.2, AC051619.8, AC051649.1, AC053503.5, AC055811.3, AC061961.1, AC064801.1, AC064807.3, AC064836.3, AC067817.1, AC067930.1, AC068025.1, AC068205.2, AC068389.2, AC068418.1, AC068473.5, AC068580.1, AC068724.1, AC068831.6,
AC068987.2, AC069148.1, AC069185.1, AC069213.1, AC073046.1, AC073050.1, AC073263.2, AC073314.1, AC073508.3, AC073525.1, AC073657.1, AC073842.2, AC073896.4, AC073957.1, AC074032.1, AC074044.1, AC074138.1, AC074212.1, AC074286.1, AC078802.1, AC078828.1, AC078842.1, AC078846.1, AC078850.2, AC078852.2,
AC078883.2, AC078929.1, AC079174.1, AC079305.1, AC079305.3, AC079313.2, AC079336.1, AC079414.3, AC079447.1, AC079610.1, AC079790.1, AC079834.2, AC080013.5, AC080188.1, AC083843.2, AC083880.1, AC084018.1, AC084018.2, AC084082.1, AC084116.1, AC084211.1, AC087239.1, AC087276.2, AC087289.2, AC087392.5,
AC087623.2, AC090206.1, AC090360.1, AC090527.3, AC090607.5, AC090617.1, AC090692.1, AC090791.1, AC090826.2, AC090844.2, AC090970.2, AC091045.1, AC091062.1, AC091133.3, AC091212.1, AC091271.1, AC091820.2, AC091965.1, AC092117.1, AC092119.3, AC092143.2, AC092171.4, AC092431.1, AC092468.1, AC092720.1,
AC092807.3, AC092944.1, AC093152.1, AC093249.2, AC093503.1, AC093512.1, AC093702.1, AC093821.1, AC093904.1, AC093904.4, AC093911.1, AC096536.2, AC096649.1, AC096920.1, AC097372.1, AC097532.2, AC097639.1, AC097713.1, AC098850.2, AC098934.4, AC099343.2, AC099398.1, AC099508.1, AC099524.1, AC099684.3,
AC099811.5, AC100778.2, AC100778.3, AC100791.2, AC100793.2, AC100835.1, AC103564.1, AC103591.3, AC103702.1, AC103724.3, AC103808.2, AC103925.1, AC103952.1, AC104123.1, AC104187.1, AC104389.2, AC104472.1, AC104564.3, AC104662.2, AC104984.2, AC104985.1, AC105020.6, AC106028.2, AC106052.1, AC106739.1,
AC106789.1, AC106799.1, AC106874.1, AC108025.1, AC108134.2, AC108142.1, AC108751.4, AC108868.2, AC109322.1, AC109597.2, AC110285.5, AC110285.6, AC110769.2, AC112236.2, AC112495.1, AC112907.1, AC114271.1, AC114488.3, AC114730.1, AC114803.1, AC114956.1, AC114956.3, AC115618.1, AC116036.2, AC116351.2,
AC117394.2, AC118553.1, AC118658.1, AC118754.2, AC118755.2, AC119427.1, AC120024.1, AC120498.9, AC121761.2, AC125494.1, AC125613.1, AC126696.1, AC126763.1, AC126773.6, AC127002.2, AC127496.2, AC128709.1, AC129492.2, AC130343.2, AC131235.3, AC131254.2, AC132872.1, AC132872.2, AC133550.3, AC133552.5,
AC134043.2, AC134312.6, AC134349.1, AC134682.1, AC134772.1, AC135048.3, AC135050.5, AC135178.4, AC135371.1, AC137590.2, AC137630.3, AC137834.2, AC138466.1, AC139149.1, AC139530.1, AC142472.1, AC144836.1, AC145285.2, AC145285.3, AC145285.6, AC211476.2, AC231533.1, AC233992.1, AC233992.3, AC239799.1,
AC242426.2, AC242426.3, AC243547.2, AC243571.2, AC243585.2, AC245052.1, AC245140.2, AC254629.1, AC254633.1, ACAA1, ACAA2, ACACA, ACACB, ACAD11, ACAD8, ACAD9, ACADL, ACADM, ACADS, ACADSB, ACADVL, ACAP2, ACAP3, ACAT1, ACAT2,
ACBD3, ACBD4, ACBD5, ACBD7, ACCS, ACD, ACE, ACER2, ACER3, ACHE, ACIN1, ACKR2, ACLY, ACO1, ACO2, ACOT13, ACOT7, ACOT8, ACOT9, ACOX1, ACOX3, ACP1, ACP2, ACP3, ACSF3,
ACSL1, ACSL3, ACSS1, ACSS2, ACTA2, ACTB, ACTG1, ACTG1P25, ACTL6A, ACTL6B, ACTL8, ACTMAP, ACTN1, ACTN1-DT, ACTN2, ACTN3, ACTN4, ACTR10, ACTR1A, ACTR1B, ACTR2, ACTR3, ACTR3C, ACTR5, ACTR6,
ACTR8, ACVR1, ACVR1B, ACVR1C, ACVR2A, ACVR2B-AS1, ACY1, ACYP1, ACYP2, AD000671.3, ADA, ADAM10, ADAM11, ADAM15, ADAM17, ADAM22, ADAM9, ADAMTS1, ADAMTS14, ADAMTS15, ADAMTS16, ADAMTS17, ADAMTS2, ADAMTS3, ADAMTS4,
ADAMTS6, ADAMTS7P4, ADAMTS9, ADAMTSL1, ADAMTSL4, ADAMTSL5, ADAP1, ADAP2, ADAR, ADARB1, ADAT1, ADAT2, ADAT3, ADCK1, ADCK2, ADCK5, ADCY1, ADCY3, ADCY4, ADCY7, ADCY9, ADD1, ADD2, ADD3, ADD3-AS1,
ADGRA2, ADGRA3, ADGRB2, ADGRB3, ADGRE3, ADGRF3, ADGRG1, ADGRG6, ADGRL1, ADGRL1-AS1, ADGRL2, ADGRL3, ADGRV1, ADH5, ADHFE1, ADI1, ADIPOR1, ADIPOR2, ADISSP, ADK, ADM, ADNP, ADNP-AS1, ADNP2, ADO,
ADORA1, ADORA2A, ADORA2B, ADPGK, ADPRHL1, ADPRM, ADPRS, ADRA1A, ADRA1B, ADRA1D, ADRA2A, ADRA2B, ADRM1, ADSL, ADSS1, ADSS2, AEBP2, AF111167.1, AF129075.2, AF129408.1, AF131216.4, AF213884.3, AF233439.2, AFAP1, AFAP1L1,
AFDN, AFF1, AFF3, AFF4, AFF4-DT, AFG1L, AFG2A, AFG3L1P, AFG3L2, AFMID, AFTPH, AGA, AGAP1, AGAP2, AGAP2-AS1, AGAP3, AGBL3, AGBL5, AGBL5-AS1, AGFG1, AGFG2, AGK, AGK-DT, AGL, AGO1,
AGO2, AGO3, AGPAT1, AGPAT3, AGPAT4, AGPAT5, AGPS, AGPS-DT, AGRN, AGTPBP1, AGTR1, AHCTF1, AHCY, AHCYL1, AHCYL2, AHDC1, AHI1, AHI1-DT, AHNAK, AHRR, AHSA1, AHSA2P, AIDA, AIF1L, AIFM1,
AIFM2, AIG1, AIMP1, AIMP2, AIPL1, AIRIM, AJUBA, AK2, AK3, AK4, AK5, AK6, AK7, AK9, AKAP1, AKAP1-DT, AKAP10, AKAP11, AKAP13, AKAP17A, AKAP19, AKAP3, AKAP5, AKAP6, AKAP7,
AKAP8, AKAP8L, AKAP9, AKIP1, AKIRIN1, AKIRIN2, AKNAD1, AKR1A1, AKR1B1, AKR1D1, AKR7A2, AKT1, AKT1S1, AKT2, AKT3, AKTIP, AL008635.1, AL008718.2, AL008721.2, AL009181.1, AL020996.1, AL020997.2, AL021878.2, AL022157.1, AL022313.2,
AL022328.1, AL023284.4, AL023803.3, AL023806.1, AL023881.1, AL031432.3, AL031665.2, AL031710.2, AL031714.1, AL031848.1, AL031848.2, AL033528.2, AL034374.1, AL034428.1, AL034548.1, AL035420.3, AL049597.2, AL049780.2, AL049796.1, AL049840.4, AL049874.3, AL050403.2, AL078587.1, AL080276.2, AL080284.1,
AL096869.3, AL109614.1, AL109811.4, AL109945.1, AL109976.1, AL110292.1, AL117335.1, AL117378.2, AL118558.3, AL121672.1, AL121761.1, AL121790.1, AL121906.1, AL121944.1, AL121985.1, AL121987.1, AL121992.2, AL122023.1, AL132642.1, AL132801.1, AL132857.1, AL133396.2, AL135905.1, AL135910.1, AL135960.1,
AL136115.1, AL136131.3, AL136172.1, AL136301.1, AL136309.4, AL136376.1, AL137009.1, AL137060.3, AL137802.2, AL137856.1, AL138762.1, AL138831.1, AL138831.2, AL138885.2, AL138895.1, AL138966.2, AL138995.1, AL139035.1, AL139099.4, AL139246.5, AL139286.2, AL139287.1, AL139288.1, AL139384.2, AL139412.1,
AL139424.1, AL139807.1, AL157813.1, AL157888.1, AL157904.1, AL158151.3, AL158152.2, AL158211.3, AL158835.2, AL160291.1, AL160313.1, AL161668.1, AL161729.1, AL161756.1, AL161772.1, AL161937.1, AL162171.1, AL162258.2, AL162311.3, AL162386.2, AL162412.1, AL162497.1, AL162591.2, AL162595.2, AL162713.1,
AL162724.1, AL353622.2, AL353708.1, AL353708.3, AL353732.1, AL353771.1, AL353801.3, AL353803.4, AL354811.1, AL354813.1, AL354892.1, AL354919.2, AL355001.2, AL355075.4, AL355482.1, AL355490.2, AL356019.1, AL356055.1, AL356441.1, AL356488.2, AL356859.1, AL357033.3, AL357078.1, AL357140.2, AL357314.1,
AL358472.4, AL358790.1, AL358933.1, AL359182.1, AL359317.1, AL359397.1, AL359710.1, AL359711.2, AL359878.1, AL360012.1, AL360182.2, AL360268.1, AL360268.2, AL365295.1, AL365436.2, AL390066.1, AL390816.2, AL391069.3, AL391262.1, AL391497.1, AL392046.1, AL392083.1, AL392172.1, AL442128.2, AL445288.1,
AL445490.1, AL445645.1, AL445685.1, AL449266.1, AL450344.3, AL450992.1, AL451007.2, AL451085.1, AL512380.2, AL512598.1, AL512604.3, AL512625.2, AL513122.2, AL513211.1, AL513314.1, AL583722.1, AL583722.2, AL590302.1, AL590714.1, AL590787.1, AL590822.1, AL590867.1, AL591222.1, AL591845.1, AL592166.1,
AL592295.4, AL592402.1, AL592494.2, AL596087.3, AL596094.1, AL627171.1, AL645608.1, AL645608.7, AL645608.8, AL645939.4, AL645941.1, AL645941.3, AL672277.1, AL691403.2, AL691432.2, AL731577.2, AL732292.2, AL732314.6, AL807740.1, ALAD, ALAS1, ALCAM, ALDH16A1, ALDH18A1, ALDH1A2,
ALDH1A3, ALDH1B1, ALDH2, ALDH3A1, ALDH3A2, ALDH3B1, ALDH4A1, ALDH6A1, ALDH7A1, ALDH9A1, ALDOA, ALG1, ALG10, ALG10B, ALG11, ALG12, ALG13, ALG14, ALG1L9P, ALG2, ALG3, ALG5, ALG6, ALG8, ALG9,
ALK, ALKAL2, ALKBH1, ALKBH2, ALKBH3, ALKBH4, ALKBH5, ALKBH6, ALKBH7, ALKBH8, ALMS1, ALOX12B, ALOX5, ALOXE3, ALPL, ALS2, ALX4, ALYREF, AMBRA1, AMD1, AMDHD1, AMDHD2, AMER1, AMFR, AMIGO2,
AMMECR1, AMMECR1L, AMN, AMN1, AMN1-AS1, AMOTL2, AMPD2, AMPD3, AMZ1, AMZ2, AMZ2P1, ANAPC1, ANAPC10, ANAPC11, ANAPC13, ANAPC15, ANAPC16, ANAPC2, ANAPC4, ANAPC5, ANAPC7, ANG, ANGEL1, ANGEL2, ANGPTL1,
ANGPTL2, ANGPTL4, ANGPTL6, ANK1, ANK2, ANK3, ANKAR, ANKEF1, ANKH, ANKHD1, ANKHD1-DT, ANKHD1-EIF4EBP3, ANKIB1, ANKLE2, ANKMY1, ANKMY2, ANKRA2, ANKRD10, ANKRD11, ANKRD12, ANKRD13A, ANKRD13B, ANKRD13C, ANKRD13C-DT, ANKRD13D,
ANKRD16, ANKRD17, ANKRD17-DT, ANKRD18B, ANKRD19P, ANKRD2, ANKRD20A11P, ANKRD20A5P, ANKRD23, ANKRD24, ANKRD27, ANKRD28, ANKRD31, ANKRD33B, ANKRD34A, ANKRD34B, ANKRD36, ANKRD36B, ANKRD36BP2, ANKRD36C, ANKRD37, ANKRD39, ANKRD40, ANKRD44, ANKRD46,
ANKRD49, ANKRD50, ANKRD52, ANKRD53, ANKRD54, ANKRD6, ANKRD65, ANKRD7, ANKRD9, ANKS1B, ANKS3, ANKS6, ANKZF1, ANLN, ANO10, ANO2, ANO3, ANO6, ANO7, ANO8, ANP32A, ANP32B, ANP32E, ANTKMT, ANTXR1,
ANTXR2, ANXA11, ANXA2, ANXA2R, ANXA2R-AS1, ANXA4, ANXA5, ANXA6, AOAH, AOPEP, AP000282.1, AP000317.1, AP000347.2, AP000350.5, AP000692.2, AP000697.1, AP000757.2, AP000769.2, AP000781.1, AP000842.1, AP000879.2, AP000892.1, AP000894.4, AP000911.1, AP000936.1,
AP000944.1, AP001062.2, AP001107.3, AP001107.5, AP001160.2, AP001160.3, AP001172.2, AP001178.1, AP001267.1, AP001267.2, AP001269.4, AP001412.1, AP001432.1, AP001437.1, AP001619.1, AP001972.4, AP002358.1, AP002433.1, AP002478.2, AP003031.1, AP003068.1, AP003068.3, AP003119.3, AP003419.2, AP003419.3,
AP004609.3, AP005131.2, AP005131.4, AP005264.1, AP005329.3, AP006287.2, AP006621.1, AP1AR, AP1B1, AP1G1, AP1G2, AP1M1, AP2A1, AP2A2, AP2B1, AP2M1, AP2S1, AP3B1, AP3B2, AP3D1, AP3M1, AP3M2, AP3S1, AP3S2, AP4B1,
AP4E1, AP4M1, AP4S1, AP5M1, AP5S1, AP5Z1, APAF1, APBA1, APBA2, APBA3, APBB1, APBB2, APBB3, APC, APC2, APCDD1, APEH, APEX1, APEX2, APH1A, APH1B, API5, APIP, APLF, APLP2,
APMAP, APOBEC3B, APOBEC3G, APOL2, APOL3, APOLD1, APOM, APOO, APP, APP-DT, APPBP2, APPL1, APPL2, APRT, APTR, APTX, AQP11, AQP3, AQP4, AQP4-AS1, AQP6, AQP7, AQR, ARAF, ARAP1,
ARAP2, ARAP3, ARB2A, ARC, ARCN1, AREL1, ARF1, ARF3, ARF4, ARF5, ARF6, ARFGAP1, ARFGAP2, ARFGAP3, ARFGEF1, ARFGEF1-DT, ARFGEF2, ARFGEF3, ARFIP1, ARFIP2, ARFRP1, ARG2, ARGLU1, ARHGAP1, ARHGAP11A,
ARHGAP12, ARHGAP17, ARHGAP18, ARHGAP20, ARHGAP21, ARHGAP22, ARHGAP23, ARHGAP26, ARHGAP31-AS1, ARHGAP32, ARHGAP4, ARHGAP40, ARHGAP42, ARHGAP45, ARHGAP5, ARHGAP9, ARHGDIA, ARHGDIG, ARHGEF1, ARHGEF10, ARHGEF11, ARHGEF12, ARHGEF16, ARHGEF17, ARHGEF17-AS1,
ARHGEF19, ARHGEF2, ARHGEF2-AS2, ARHGEF25, ARHGEF26, ARHGEF26-AS1, ARHGEF28, ARHGEF3, ARHGEF37, ARHGEF39, ARHGEF4, ARHGEF40, ARHGEF6, ARHGEF7, ARHGEF7-AS2, ARHGEF9, ARID1A, ARID1B, ARID2, ARID3A, ARID3B, ARID4A, ARID4B, ARID5A, ARIH1,
ARIH2, ARK2C, ARK2N, ARL1, ARL10, ARL13B, ARL14EP, ARL15, ARL16, ARL2, ARL2-SNX15, ARL2BP, ARL3, ARL4A, ARL4C, ARL4D, ARL5A, ARL5B, ARL6, ARL6IP1, ARL6IP4, ARL6IP6, ARL8A, ARL8B, ARMC1,
ARMC10, ARMC12, ARMC2, ARMC5, ARMC6, ARMC7, ARMC8, ARMC9, ARMCX3, ARMCX4, ARMCX5, ARMCX5-GPRASP2, ARMCX6, ARMH1, ARMH3, ARMH4, ARNT, ARPC1A, ARPC1B, ARPC2, ARPC3, ARPC5, ARPC5L, ARPP19, ARRB1,
ARRB2, ARRDC1-AS1, ARRDC2, ARRDC3, ARRDC3-AS1, ARSA, ARSD, ARSG, ARSJ, ARSK, ART3, ARTN, ARV1, ARVCF, ARX, ASAH1, ASAH2B, ASAP1, ASAP2, ASB1, ASB16-AS1, ASB6, ASB7, ASB9, ASCC1,
ASCC2, ASCC3, ASF1A, ASF1B, ASGR1, ASH1L, ASH2L, ASIC1, ASIC3, ASIC4, ASL, ASNS, ASNSD1, ASPH, ASPHD1, ASPHD2, ASPM, ASPNAT, ASPSCR1, ASTE1, ASTN2, ASXL1, ASXL2, ATAD2, ATAD2B,
ATAD3A, ATAD3B, ATAT1, ATE1, ATF1, ATF2, ATF3, ATF4, ATF5, ATF6, ATF6-DT, ATF6B, ATF7, ATF7-NPFF, ATF7IP, ATG10, ATG101, ATG12, ATG13, ATG14, ATG16L1, ATG16L2, ATG2A, ATG3, ATG4A,
ATG4B, ATG4C, ATG4D, ATG5, ATG9A, ATG9B, ATIC, ATL1, ATL2, ATL3, ATM, ATMIN, ATN1, ATOH8, ATOSA, ATOSB, ATOX1, ATP10A, ATP10B, ATP10D, ATP11A, ATP11B, ATP11C, ATP13A1, ATP13A3,
ATP13A4, ATP1A1, ATP1A1-AS1, ATP1B1, ATP1B2, ATP1B3, ATP23, ATP2A1, ATP2A1-AS1, ATP2A2, ATP2B1, ATP2B1-AS1, ATP2B4, ATP2C1, ATP5F1A, ATP5F1B, ATP5F1D, ATP5F1E, ATP5IF1, ATP5MC1, ATP5MC2, ATP5MC3, ATP5ME, ATP5MF, ATP5MF-PTCD1,
ATP5MG, ATP5MJ, ATP5MK, ATP5PB, ATP5PD, ATP5PF, ATP5PO, ATP6AP1, ATP6AP1-DT, ATP6AP2, ATP6V0A1, ATP6V0A2, ATP6V0B, ATP6V0C, ATP6V0CP3, ATP6V0D1, ATP6V0D1-DT, ATP6V0E2, ATP6V0E2-AS1, ATP6V1A, ATP6V1B1-AS1, ATP6V1B2, ATP6V1C1, ATP6V1C2, ATP6V1D,
ATP6V1E1, ATP6V1E2, ATP6V1F, ATP6V1G1, ATP6V1G2, ATP6V1G2-DDX39B, ATP6V1H, ATP7A, ATP7B, ATP8A1, ATP8B1, ATP8B1-AS1, ATP8B2, ATP9A, ATP9B, ATPAF1, ATPAF2, ATPSCKMT, ATR, ATRAID, ATRN, ATRNL1, ATRX, ATXN1, ATXN10,
ATXN2, ATXN2-AS, ATXN2L, ATXN3, ATXN7, ATXN7L1, ATXN7L2, ATXN7L3, ATXN7L3B, AUH, AUNIP, AUP1, AURKA, AURKAIP1, AURKB, AUTS2, AVL9, AVPI1, AVPR1B, AVPR1B-DT, AXDND1, AXIN2, AXL, AZGP1P1, AZI2,
AZIN1, AZIN2, B2M, B3GALNT1, B3GALNT2, B3GALT4, B3GALT5, B3GALT5-AS1, B3GALT6, B3GALT9, B3GAT2, B3GAT3, B3GLCT, B3GNT4, B3GNT5, B4GALNT1, B4GALNT3, B4GALNT4, B4GALT1, B4GALT2, B4GALT3, B4GALT4, B4GALT5, B4GALT6, B4GALT7,
B4GAT1-DT, B9D1, B9D2, BABAM1, BABAM2, BACC1, BACE2, BACH2, BAD, BAG1, BAG5, BAG6, BAHCC1, BAHD1, BAIAP2, BAIAP2-DT, BAIAP2L1, BAIAP3, BAK1, BAMBI, BANF1, BANK1, BANP, BAP1, BARD1,
BARHL1, BARHL2, BARX1, BARX1-DT, BASP1, BATF3, BAX, BAZ1A, BAZ1A-AS1, BAZ1B, BAZ2A, BAZ2B, BAZ2B-AS1, BBC3, BBIP1, BBLN, BBOF1, BBOX1, BBS10, BBS2, BBS4, BBS7, BBS7-DT, BBS9, BBX,
BCAM, BCAN-AS2, BCAP29, BCAP31, BCAR1, BCAR3, BCAS2, BCAS3, BCAS4, BCAT1, BCAT2, BCCIP, BCDIN3D, BCDIN3D-AS1, BCKDHA, BCKDHB, BCKDK, BCL10, BCL11A, BCL11B, BCL2, BCL2L1, BCL2L11, BCL2L12, BCL2L13,
BCL2L2, BCL2L2-PABPN1, BCL3, BCL6, BCL6B, BCL7A, BCL7B, BCL7C, BCL9, BCL9L, BCLAF1, BCO2, BCOR, BCORL1, BCR, BCRP2, BCRP8, BDH1, BDNF, BDNF-AS, BDP1, BEAN1, BECN1, BEND3, BEND4,
BEND6, BEND7, BET1L, BEX3, BEX4, BFSP1, BHLHE40, BHLHE40-AS1, BHLHE41, BICC1, BICD1, BICD2, BICDL1, BICRA, BICRA-AS2, BICRAL, BID, BIK, BIN1, BIN3, BIRC2, BIRC5, BIRC6, BIVM, BKGD,
BLACAT1, BLCAP, BLM, BLMH, BLOC1S1, BLOC1S2, BLOC1S3, BLOC1S5, BLOC1S5-TXNDC5, BLOC1S6, BLTP1, BLTP2, BLTP3A, BLTP3B, BLTP3B-DT, BLVRA, BLVRB, BLZF1, BMAL1, BMAL2, BMI1, BMP1, BMP2, BMP2K, BMP2K-DT,
BMP4, BMP6, BMP7, BMP8A, BMP8B, BMPER, BMPR1A, BMPR1B, BMPR2, BMS1, BNIP1, BNIP2, BNIP3, BNIP3L, BOC, BOD1, BOD1L1, BOLA1, BOLA3, BOLA3-DT, BOP1, BORA, BORCS5, BORCS7, BORCS8,
BPGM, BPHL, BPNT1, BPNT2, BPTF, BRAF, BRAT1, BRCA1, BRCA2, BRCC3, BRD1, BRD10, BRD2, BRD3, BRD3OS, BRD4, BRD8, BRD9, BRD9P1, BRF1, BRF2, BRI3, BRIP1, BRIX1, BRK1,
BRME1, BRMS1, BRMS1L, BROX, BRPF1, BRPF3, BRSK1, BRSK2, BRWD1, BRWD3, BSDC1, BSG, BSN, BSN-DT, BTAF1, BTBD1, BTBD10, BTBD16, BTBD19, BTBD3, BTBD6, BTBD7, BTBD9, BTC, BTD,
BTF3, BTF3L4, BTG1, BTG2, BTG2-DT, BTG3, BTK, BTN2A1, BTN2A2, BTN2A3P, BTN3A1, BTN3A2, BTN3A3, BTNL12P, BTRC, BUB1, BUB1B, BUB3, BUD13, BUD13-DT, BUD23, BUD31, BX284668.6, BX323046.1, BYSL,
BZW1, BZW1-AS1, BZW2, C10orf143, C10orf67, C10orf67-AS1, C10orf88, C10orf90, C10orf95-AS1, C11orf24, C11orf58, C11orf68, C11orf71, C11orf91, C11orf96, C11orf98, C12orf43, C12orf57, C12orf60, C12orf76, C14orf119, C14orf132, C14orf93, C15orf40, C15orf61,
C16orf46, C16orf86, C16orf95, C16orf95-DT, C17orf100, C17orf114, C17orf58, C17orf75, C18orf32, C18orf54, C19orf12, C19orf25, C19orf38, C19orf44, C19orf48P, C19orf53, C19orf73, C1D, C1GALT1, C1GALT1C1, C1orf105, C1orf122, C1orf159, C1orf174, C1orf198,
C1orf21, C1orf21-DT, C1orf216, C1orf220, C1orf35, C1orf50, C1orf52, C1orf53, C1orf56, C1orf74, C1QBP, C1QL4, C1QTNF1, C1QTNF2, C1QTNF6, C1R, C1RL, C1S, C2, C20orf96, C21orf58, C22orf23, C22orf46P, C2CD2, C2CD2L,
C2CD3, C2CD5, C2orf15, C2orf42, C2orf68, C2orf69, C2orf72, C2orf76, C2orf80, C2orf92, C3orf36, C3orf38, C3orf52, C3orf80, C4orf33, C4orf36, C4orf46, C5AR1, C5orf15, C5orf24, C5orf34, C6orf120, C6orf136, C6orf141, C6orf52,
C6orf58, C6orf62, C6orf89, C7orf25, C7orf57, C7orf78, C8G, C8orf44, C8orf58, C8orf76, C8orf82, C9orf163, C9orf40, C9orf43, C9orf72, C9orf78, C9orf85, CA11, CA12, CA13, CA14, CA2, CA5BP1, CA7, CAAP1,
CAB39, CAB39L, CABIN1, CABLES1, CABLES2, CABP1, CACFD1, CACHD1, CACNA1A, CACNA1D, CACNA1E, CACNA1G, CACNA1G-AS1, CACNA1H, CACNA2D4, CACNB2, CACNB3, CACNB4, CACNG2, CACTIN, CACUL1, CACYBP, CAD, CADM1, CADPS,
CADPS2, CAGE1, CALB2, CALCB, CALCOCO1, CALCOCO2, CALD1, CALHM6, CALM1, CALM2, CALM3, CALR, CALR3, CALU, CAMK1D, CAMK2D, CAMK2G, CAMK2N1, CAMK4, CAMKK1, CAMKK2, CAMKMT, CAMLG, CAMSAP1, CAMSAP2,
CAMTA1, CAMTA2, CAND1, CANT1, CANX, CAP1, CAP1P2, CAPG, CAPN1, CAPN1-AS1, CAPN10, CAPN10-DT, CAPN12, CAPN14, CAPN15, CAPN2, CAPN5, CAPNS1, CAPRIN1, CAPRIN2, CAPS2, CAPZA1, CAPZA2, CAPZB, CARD10,
CARD19, CARD8, CARD8-AS1, CARF, CARM1, CARMIL1, CARMIL2, CARMIL3, CARNMT1, CARS1, CARS2, CASC11, CASC18, CASC2, CASC3, CASC8, CASD1, CASK, CASKIN1, CASKIN2, CASP2, CASP3, CASP6, CASP7, CASP8,
CASP8AP2, CASP9, CAST, CASTOR1, CASTOR3P, CASZ1, CATSPER2P1, CATSPERD, CATSPERG, CATSPERZ, CAV1, CAV2, CAV2-DT, CAVIN3, CBFA2T2, CBFA2T3, CBFB, CBL, CBLB, CBLL1, CBLL1-AS1, CBLN1, CBLN2, CBLN3, CBR3-AS1,
CBR4, CBX1, CBX2, CBX3, CBX3P2, CBX4, CBX5, CBX6, CBX7, CBX8, CBY1, CC2D1A, CC2D1B, CC2D2A, CC2D2B, CCAR1, CCAR2, CCDC102A, CCDC102B, CCDC106, CCDC107, CCDC110, CCDC112, CCDC117, CCDC12,
CCDC121, CCDC124, CCDC125, CCDC126, CCDC127, CCDC13, CCDC134, CCDC136, CCDC137, CCDC138, CCDC14, CCDC142, CCDC144A, CCDC144CP, CCDC146, CCDC148, CCDC149, CCDC15, CCDC150, CCDC157, CCDC159, CCDC163, CCDC171, CCDC174, CCDC175,
CCDC177, CCDC18, CCDC181, CCDC183-AS1, CCDC184, CCDC186, CCDC191, CCDC22, CCDC24, CCDC25, CCDC28A, CCDC28A-AS1, CCDC28B, CCDC3, CCDC30, CCDC33, CCDC34, CCDC38, CCDC40, CCDC42, CCDC43, CCDC47, CCDC51, CCDC57, CCDC59,
CCDC6, CCDC66, CCDC7, CCDC71, CCDC77, CCDC78, CCDC8, CCDC80, CCDC82, CCDC83, CCDC85A, CCDC85C, CCDC86, CCDC88A, CCDC88B, CCDC88C, CCDC88C-DT, CCDC9, CCDC90B, CCDC91, CCDC92, CCDC92B, CCDC97, CCDC9B, CCKBR,
CCL2, CCL27, CCM2, CCN1, CCN3, CCNA2, CCNB1, CCNB1IP1, CCNB2, CCNB3, CCNC, CCND1, CCND2, CCND2-AS1, CCND3, CCNDBP1, CCNE1, CCNE2, CCNF, CCNG1, CCNG2, CCNH, CCNI, CCNJ, CCNJL,
CCNK, CCNL1, CCNL2, CCNO, CCNO-DT, CCNQ, CCNT1, CCNT2, CCNY, CCNYL1, CCNYL2, CCP110, CCPG1, CCR10, CCS, CCSAP, CCSER2, CCT2, CCT3, CCT4, CCT5, CCT6A, CCT6B, CCT6P1, CCT8,
CCZ1, CCZ1B, CD101-AS1, CD109-AS1, CD151, CD164, CD24, CD274, CD276, CD2BP2, CD300LG, CD320, CD44, CD46, CD47, CD55, CD59, CD63, CD72, CD81, CD81-AS1, CD82, CD83, CD8A, CD9,
CD99, CD99L2, CD99P1, CDADC1, CDC123, CDC14A, CDC14B, CDC20, CDC20-DT, CDC23, CDC25A, CDC25B, CDC25C, CDC26, CDC27, CDC34, CDC37, CDC37L1, CDC40, CDC42, CDC42BPA, CDC42BPB, CDC42BPG, CDC42EP3, CDC42EP4,
CDC42SE1, CDC42SE2, CDC45, CDC50A, CDC5L, CDC6, CDC7, CDC73, CDCA2, CDCA3, CDCA4, CDCA5, CDCA7, CDCA7L, CDCA8, CDH13-AS2, CDH2, CDH22, CDH23, CDH24, CDH3, CDH8, CDHR2, CDHR3, CDIN1,
CDIP1, CDIPT, CDIPTOSP, CDK1, CDK10, CDK11A, CDK11B, CDK12, CDK13, CDK14, CDK16, CDK17, CDK18, CDK19, CDK2, CDK20, CDK2AP1, CDK2AP2, CDK3, CDK4, CDK5, CDK5R1, CDK5RAP1, CDK5RAP2, CDK5RAP3,
CDK6, CDK6-AS1, CDK7, CDK8, CDK9, CDKAL1, CDKL1, CDKL3, CDKL5, CDKN1A, CDKN1B, CDKN1C, CDKN2A, CDKN2AIP, CDKN2B, CDKN2C, CDKN2D, CDKN3, CDNF, CDO1, CDON, CDPF1, CDR2, CDR2-DT, CDR2L,
CDRT15P3, CDS1, CDS2, CDT1, CDV3, CDYL, CDYL-AS1, CDYL2, CEACAM1, CEACAM16-AS1, CEACAM7, CEBPA, CEBPA-DT, CEBPB, CEBPB-AS1, CEBPG, CEBPZ, CECR2, CELF1, CELF2, CELF4, CELF5, CELF6, CELSR1, CELSR2,
CELSR3, CEMIP, CEMIP2, CEMP1, CENPA, CENPB, CENPBD1P, CENPE, CENPF, CENPH, CENPI, CENPK, CENPL, CENPM, CENPN, CENPO, CENPP, CENPS, CENPS-CORT, CENPT, CENPU, CENPV, CENPW, CENPX, CEP104,
CEP112, CEP120, CEP126, CEP128, CEP131, CEP135, CEP152, CEP162, CEP164, CEP170, CEP170B, CEP19, CEP192, CEP250, CEP290, CEP350, CEP41, CEP43, CEP44, CEP55, CEP57, CEP57L1, CEP63, CEP68, CEP70,
CEP72, CEP76, CEP78, CEP83, CEP83-DT, CEP85, CEP85L, CEP95, CEP97, CEPT1, CER1, CERCAM, CERK, CEROX1, CERS2, CERS4, CERS5, CERS6, CERT1, CES2, CES3, CES5A, CETN2, CETN3, CETN3-AS1,
CFAP119, CFAP126, CFAP144, CFAP184, CFAP20, CFAP206, CFAP20DC, CFAP20DC-AS1, CFAP210, CFAP221, CFAP251, CFAP276, CFAP298, CFAP298-TCP10L, CFAP299, CFAP36, CFAP410, CFAP418, CFAP43, CFAP46, CFAP52, CFAP53, CFAP54, CFAP57, CFAP61,
CFAP65, CFAP68, CFAP69, CFAP73, CFAP74, CFAP77, CFAP96, CFAP97, CFAP99, CFDP1, CFL1, CFL1P1, CFL2, CFLAR, CFLAR-AS1, CGB7, CGGBP1, CGN, CGREF1, CGRRF1, CHAC2, CHADL, CHAF1A, CHAF1B, CHAMP1,
CHCHD1, CHCHD10, CHCHD2, CHCHD3, CHCHD4, CHCHD6, CHCHD7, CHCT1, CHD1, CHD1L, CHD2, CHD3, CHD4, CHD6, CHD7, CHD8, CHD9, CHDH, CHEK1, CHEK2, CHERP, CHFR, CHIC1, CHIC2, CHID1,
CHIT1, CHKA, CHKB, CHKB-CPT1B, CHKB-DT, CHLSN, CHM, CHML, CHMP1A, CHMP1B, CHMP2A, CHMP2B, CHMP3, CHMP4A, CHMP4B, CHMP5, CHMP7, CHN1, CHN2, CHP1, CHPF, CHPF2, CHPT1, CHRAC1, CHRD,
CHRM1-AS1, CHRM3, CHRNA3, CHRNA4, CHRNA5, CHRNA7, CHRNA9, CHRNB1, CHRNE, CHROMR, CHST10, CHST11, CHST12, CHST13, CHST14, CHST15, CHST2, CHST6, CHSY1, CHTF18, CHTF8, CHUK, CHURC1, CHURC1-FNTB, CIAO1,
CIAO2A, CIAO2B, CIAO3, CIAPIN1, CIART, CIB1, CIB2, CIB4, CIBAR1, CIBAR1-DT, CIC, CIDEA, CIDEB, CIDECP1, CILK1, CIMAP3, CIMIP2C, CIMIP5, CIMIP6, CINP, CIPC, CIRBP, CIRBP-AS1, CISD1, CISD2,
CISD3, CISH, CISTR, CIT, CITED1, CITED2, CITED4, CIZ1, CKAP2, CKAP2-DT, CKAP2L, CKAP4, CKAP5, CKB, CKLF, CKLF-CMTM1, CKMT2-AS1, CKS1B, CKS2, CLASP1, CLASP2, CLASRP, CLBA1, CLCC1, CLCN2,
CLCN3, CLCN5, CLCN6, CLCN7, CLDN1, CLDN12, CLDN14, CLDN16, CLDN4, CLDN6, CLDN7, CLDND1, CLDND1-AS1, CLDND2, CLEC16A, CLEC2L, CLEC4OP, CLGN, CLHC1, CLIC1, CLIC4, CLINT1, CLIP1, CLIP2, CLK1,
CLK2, CLK3, CLK4, CLN3, CLN5, CLN6, CLN8, CLN8-AS1, CLNS1A, CLOCK, CLP1, CLPB, CLPP, CLPSL2, CLPTM1, CLPTM1L, CLPX, CLSTN1, CLSTN3, CLTA, CLTB, CLTC, CLTCL1, CLU, CLUH,
CLUL1, CMBL, CMC1, CMC2, CMC4, CMPK1, CMPK2, CMTM3, CMTM6, CMTM7, CMTR1, CMTR2, CNBD2, CNBP, CNDP2, CNEP1R1, CNGA4, CNIH1, CNIH2, CNIH3, CNIH3-AS2, CNIH4, CNKSR3, CNN2, CNN3,
CNNM2, CNNM3, CNNM4, CNOT1, CNOT10, CNOT11, CNOT12, CNOT2, CNOT4, CNOT6, CNOT6L, CNOT7, CNOT8, CNOT9, CNP, CNPPD1, CNPY1, CNPY2, CNPY3, CNPY4, CNR1, CNRIP1, CNST, CNTD1, CNTFR,
CNTLN, CNTN2, CNTNAP2, CNTNAP3B, CNTRL, CNTROB, COA1, COA3, COA4, COA5, COA6, COA6-AS1, COA7, COA8, COASY, COBLL1, COG1, COG2, COG3, COG4, COG5, COG6, COG7, COG8, COIL,
COL11A2, COL12A1, COL15A1, COL16A1, COL19A1, COL1A1, COL23A1, COL25A1, COL25A1-DT, COL26A1, COL27A1, COL2A1, COL4A1, COL4A2, COL4A3, COL4A4, COL4A5, COL4A6, COL5A1, COL6A1, COL6A2, COL6A4P1, COL9A2, COL9A3, COLCA1,
COLEC11, COLGALT1, COMMD1, COMMD10, COMMD2, COMMD3, COMMD3-BMI1, COMMD4, COMMD5, COMMD6, COMMD7, COMMD8, COMMD9, COMT, COMTD1, COP1, COPB1, COPB2, COPB2-DT, COPE, COPG1, COPG2, COPRS, COPS2, COPS3,
COPS4, COPS5, COPS6, COPS7A, COPS7B, COPS8, COPS8-DT, COPS9, COPZ1, COQ10A, COQ10B, COQ2, COQ3, COQ4, COQ5, COQ6, COQ7, COQ7-DT, COQ8A, COQ8B, COQ9, CORIN, CORO1A, CORO1B, CORO1C,
CORO2A, CORO2B, CORO6, CORO7, CORO7-PAM16, COSMOC, COTL1, COX10, COX10-DT, COX14, COX15, COX16, COX17, COX18, COX19, COX20, COX5A, COX5B, COX6A1, COX6B1, COX6B2, COX6C, COX7A2, COX7A2L, COX7B,
COX7C, COXFA4, COXFA4L3, CPAP, CPB1, CPB2-AS1, CPD, CPE, CPEB1, CPEB1-AS1, CPEB2, CPEB2-DT, CPEB3, CPEB4, CPED1, CPLANE2, CPLX2, CPM, CPNE1, CPNE2, CPNE3, CPNE4, CPNE5, CPNE7, CPNE8,
CPOX, CPPED1, CPQ, CPSF1, CPSF2, CPSF3, CPSF4, CPSF6, CPSF7, CPT1A, CPT1B, CPT2, CPTP, CPVL, CRABP2, CRACD, CRACDL, CRACR2A, CRACR2B, CRADD, CRAMP1, CRAT, CRBN, CRCP, CREB1,
CREB3, CREB3L2, CREB3L2-AS1, CREB3L4, CREB5, CREBBP, CREBL2, CREBRF, CREBZF, CREG2, CRELD1, CRELD2, CREM, CRHR1, CRHR2, CRIM1, CRIM1-DT, CRIP1, CRIP2, CRISPLD1, CRISPLD2, CRK, CRKL, CRLF1, CRLF3,
CRLS1, CRMP1, CRNKL1, CROCC, CROCCP2, CROCCP3, CROT, CRPPA, CRTAM, CRTAP, CRTC1, CRTC2, CRTC3, CRTC3-AS1, CRY1, CRYBA2, CRYBB2P1, CRYBG1, CRYBG2, CRYBG3, CRYGS, CRYL1, CRYM, CRYZ, CRYZL1
